Organism: Xenopus laevis
Source: Gene Ontology annotations
Aspect: biological process
Evidence codes: IEA electronic annotation; ISS sequence or structural similarity

Genes annotated directly (2):
- snx16.S (sorting nexin 16 S homeolog): acts upstream of or within, IEA
- snx16.L (sorting nexin 16 L homeolog): acts upstream of or within, IEA

Genes annotated directly: acts upstream of or within, ISS (5):
aktip.L, aktip.S, becn1.L, hook2.L, hook3.S

GO term: early endosome to late endosome transport
The directed movement of substances, in membrane-bounded vesicles, from the early sorting endosomes to the late sorting endosomes.
Identifier: GO:0045022
Parent terms: is a vesicle-mediated transport between endosomal compartments
